Set: GOBP_REGULATION_OF_AEROBIC_RESPIRATION
Species: Mus musculus
Database: MSigDB 2026.2.Mm, GO biological process
Description: regulation of aerobic respiration
Exact source: GO:1903715

Members (35):
Rhoa, Ak4, Macroh2a1, Ppif, Shmt2, Fmc1, Sirt3, Ndufa4l2, Park7, Nop53, Tmem135, Trpv4, Actn3, Vcp, Arl2, Apoc3, Slc25a23, Myog, Atp7a, Nupr1, Cbfa2t3, Tefm, Mlxipl, Akt1, Uqcc2,
Dnajc15, Abcd1, Tnf, Iscu, Slc25a33, Gm45837, Etfrf1, Myc, Pink1, Ide
